Meckel syndrome 8
Homo sapiens, Rat Genome Database disease ontology annotations

A Meckel syndrome that has material basis in an autosomal recessive mutation of the TCTN2 gene on chromosome 12q24.31.

Identifier: DOID:0070122
Synonyms: Meckel-Gruber syndrome, type 8; Meckel syndrome type 8; MKS8
Parent terms: is a Meckel syndrome
Evidence codes: IAGP association of genotype and phenotype

Genes annotated directly (1):
- TCTN2 (tectonic family member 2): IAGP from ClinVar; IAGP from OMIM; IAGP from ClinVar PMID:16199547; 5 more
